GO term: microtubule binding
Species: Aspergillus nidulans FGSC A4
Database: Gene Ontology annotations
Description: Binding to a microtubule, a filament composed of tubulin monomers.
Identifier: GO:0008017
Parent terms: is a tubulin binding
Child terms with annotated genes: microtubule plus-end binding (7); microtubule minus-end binding (5)
Aspect: molecular function
Evidence codes: IBA biological aspect of ancestor; IDA direct assay; IEA electronic annotation; IMP mutant phenotype; ISS sequence or structural similarity

Genes annotated directly (6):
- nudA (dynein heavy chain): enables, IDA PMID:11369237; IMP PMID:20876661
- bimC: enables, IDA PMID:14530265; IEA
- ndc80: enables, ISS
- nudF (dynein regulator nudF): enables, IDA PMID:11369237
- spc24: contributes to, IBA
- nuf2 (kinetochore-associated Ndc80 complex subunit NUF2): enables, ISS

Genes annotated directly: enables, IEA (5):
- ANIA_03970 (kinesin family protein)
- ANIA_06341 (coronin)
- ANIA_06617 (GAS2 domain protein)
- ANIA_10832 (Elongator subunit ELP2)
- eb1 (microtubule-binding protein BIM1)

Genes annotated directly: enables, IBA; IEA (12):
ANIA_06875, nudE, ANIA_02128, kipA, ANIA_10225, uncB, uncA, ANIA_05343, ANIA_03124, ANIA_03721, klpA, kipB

Genes annotated directly: enables, IBA (15):
- ANIA_10691 (putative dynamin GTPase)
- ANIA_06914 (EF-hand superfamily Ca2+-modulated protein)
- ANIA_01912 (putative dynamin GTPase)
- alpA (protein alpA)
- ANIA_06187 (uncharacterized protein)
- ANIA_08874 (dynamin-related GTPase DNM1)
- ANIA_05327 (dynamin family protein)
- ANIA_05126 (protein HookA)
- ANIA_01093 (dynamin-related GTPase MGM1)
- cdc31 (centrin)
- ANIA_07283 (cysteine-rich PDZ-binding protein)
- ANIA_01309 (uncharacterized protein)
- stu1
- ANIA_01322 (putative dynamin family GTPase)
- ANIA_08023 (dynamin-like GTPase VPS1)

Further genes annotated to more specific terms (9):
nudI ANIA_02176 ANIA_00143 ANIA_01005 ANIA_05116 ANIA_02686 ANIA_08120 ANIA_04867 ANIA_05873
